# Colobomatous macrophthalmia-microcornea syndrome

Organism: Homo sapiens
Source: Orphanet rare diseases and associated genes

A rare genetic eye disease characterized by microcornea, coloboma of the iris and the optic disc, axial enlargement of the globe, staphyloma, and severe myopia. Additional manifestations are mild cornea plana, iridocorneal angle abnormalities with elevation of intraocular pressure, and shallow anterior chamber depth. Variable expressivity of the phenotype has been described, including unilateral or bilateral involvement, or variable extent of coloboma, among other features.

Associated genes (1):
- CRIM1 (cysteine rich transmembrane BMP regulator 1): disease-causing germline mutation(s), PMID:25561690

Identifier: ORPHA:468672
Parent terms: is a Structural developmental eye defect; is a Structural developmental eye defect of genetic origin
